PMC10743675__F3
Homo sapiens, Harmonizome dataset PFOCR Pathway Figure Associations 2024

Osteobiologies for Spinal Fusion from Biological Mechanisms to Clinical Applications: A Narrative Review (Pathway Figure Optical Character Recognition, )

Study: PMC10743675
Link: https://pfocr.wikipathways.org/figures/PMC10743675__F3.html
Set type: pathway
Association: protein-pathway associations extracted from figures in published literature
Measurement: association by literature curation

Genes (9):
LRP6, RUNX2, PTCH1, LRP5, SOX9, IHH, SMO, MAML1, CAT
